microRNA set: 3110043O21Rik
Species: Mus musculus
Database: miEAA, miRTarBase mature

microRNAs (2):
mmu-miR-223-3p, mmu-miR-7b-5p
